Organism: Caenorhabditis elegans
Source: WormBase phenotype annotations

Genes whose perturbation gives this phenotype (190):
- daf-14: (allele) WBPaper00032501
- 21ur-8828: (allele) WBPaper00035194
- tir-1: (allele) WBPaper00032031; (allele) WBPaper00035315; (RNAi) WBPaper00006511; 1 more
- his-12: (RNAi) WBPaper00028482
- hsf-1 (Heat shock transcription factor hsf-1): (RNAi) WBPaper00028419
- clec-42: (RNAi) WBPaper00061236
- abu-13: (RNAi) WBPaper00038304
- spp-1: (allele) WBPaper00055320; (RNAi) WBPaper00032276; (RNAi) WBPaper00031463; 2 more
- T25F10.9: (allele) WBPaper00005382
- daf-19: (RNAi) WBPaper00045693
- T25B9.9: (RNAi) WBPaper00045829
- mlk-1: (allele) WBPaper00045829
- sek-1: (allele) WBPaper00005370; (RNAi) WBPaper00041790; (RNAi) WBPaper00032370
- hsp-90: (RNAi) WBPaper00028419
- T22C8.10: (RNAi) WBPaper00028482
- tnt-3: (allele) WBPaper00005370
- npr-1: (allele) WBPaper00032196; (allele) WBPaper00032501
- col-179: (RNAi) WBPaper00028482
- aex-4: (RNAi) WBPaper00058948
- K02F3.16: (allele) WBPaper00035891; (allele) WBPaper00045829
- skr-5: (RNAi) WBPaper00045401
- dcr-1: (RNAi) WBPaper00026973
- ppfr-1: (allele) WBPaper00061619
- pdi-2: (allele) WBPaper00045520
- B0024.4: (RNAi) WBPaper00041163
- tph-1: (allele) WBPaper00035315
- bec-1: (RNAi) WBPaper00045463
- bli-3: (allele) WBPaper00033445; (RNAi) WBPaper00035115; (RNAi) WBPaper00040565
- abu-1: (RNAi) WBPaper00038304; (RNAi) WBPaper00032003
- lsm-3: (allele) WBPaper00047010
- R13H8.6: (allele) WBPaper00055320
- atf-7: (RNAi) WBPaper00036086
- his-14: (RNAi) WBPaper00028482
- lgg-2: (RNAi) WBPaper00045401
- lys-6: (RNAi) WBPaper00041294
- C49C3.9: (RNAi) WBPaper00028482
- Y65B4BR.1: (RNAi) WBPaper00041294
- mek-1: (RNAi) WBPaper00041790
- lin-45: (allele) WBPaper00024311
- nhr-25: (allele) WBPaper00045015
- acs-3: (allele) WBPaper00045015
- asp-3: (RNAi) WBPaper00032276
- mpk-1: (allele) WBPaper00024311
- his-43: (RNAi) WBPaper00028482
- T07C4.3: (RNAi) WBPaper00032276; (RNAi) WBPaper00032267
- acy-1: (allele) WBPaper00031865
- elt-2: (RNAi) WBPaper00028482; (RNAi) WBPaper00028945; (RNAi) WBPaper00032162
- clec-174: (RNAi) WBPaper00041163
- abu-11: (RNAi) WBPaper00032003
- 21ur-15611: (allele) WBPaper00035194
- elo-2: (RNAi) WBPaper00032370
- vit-1: (allele) WBPaper00051305
- T25F10.7: (allele) WBPaper00005382
- egl-9: (allele) WBPaper00035580
- prx-11: (RNAi) WBPaper00028482
- thn-2: (RNAi) WBPaper00032276
- gst-1: (RNAi) WBPaper00028482
- mdt-15: (allele) WBPaper00045330
- nhr-23: (RNAi) WBPaper00041163
- 21ur-14273 (ncRNA): (allele) WBPaper00059728
- daf-8: (allele) WBPaper00032501
- ire-1: (allele) WBPaper00045520
- col-94: (RNAi) WBPaper00044013
- dct-5 (Protein dct-5): (RNAi) WBPaper00041163
- clec-178: (RNAi) WBPaper00032276
- dbl-1: (allele) WBPaper00005382
- chup-1: (allele) WBPaper00059728; (RNAi) WBPaper00059728
- C34F6.11: (RNAi) WBPaper00028482
- gpla-1: (allele) WBPaper00035174
- tol-1 (TIR domain-containing protein): (allele) WBPaper00004692
- his-10: (RNAi) WBPaper00028482
- glf-1: (allele) WBPaper00035194
- arr-1: (allele) WBPaper00041568
- maoc-1: (RNAi) WBPaper00028482
- dct-17: (RNAi) WBPaper00032276; (RNAi) WBPaper00032370
- abf-3: (allele) WBPaper00055320
- gale-1: (allele) WBPaper00045849
- pgp-3: (allele) WBPaper00004723
- daf-16: (allele) WBPaper00055320; (RNAi) WBPaper00028419; (RNAi) WBPaper00032276; 5 more
- abf-2: (RNAi) WBPaper00031463
- vhp-1: (RNAi) WBPaper00024299; (RNAi) WBPaper00041045
- daf-7: (allele) WBPaper00032501
- atg-18 (Autophagy-related protein 18): (RNAi) WBPaper00045401
- abu-12: (RNAi) WBPaper00038304
- sur-2: (allele) WBPaper00024311
- R13H8.3: (allele) WBPaper00055320
- lys-5 (Lysozyme-like protein 5): (allele) WBPaper00040209; (RNAi) WBPaper00041294
- F08B1.8: (RNAi) WBPaper00041045
- ksr-1: (allele) WBPaper00024311
- F20G2.5: (RNAi) WBPaper00028482
- skpo-1: (allele) WBPaper00044963
- ZK131.11: (RNAi) WBPaper00028482
- ilys-3: (RNAi) WBPaper00041294
- abu-6: (RNAi) WBPaper00041163; (RNAi) WBPaper00038304; (RNAi) WBPaper00032003
- elt-3: (allele) WBPaper00032031
- 21ur-15583: (allele) WBPaper00032031; (allele) WBPaper00035315
- hif-1: (allele) WBPaper00035580
- sca-1 (Calcium-transporting ATPase): (RNAi) WBPaper00045829
- col-93: (RNAi) WBPaper00044013
- C23G10.1: (RNAi) WBPaper00041163
- col-178 (Nematode cuticle collagen N-terminal domain-containing protein): (RNAi) WBPaper00028482
- nsy-1: (allele) WBPaper00005370; (allele) WBPaper00035490; (RNAi) WBPaper00032885; 1 more
- pas-5: (RNAi) WBPaper00045401
- atfs-1: (allele) WBPaper00045829; (RNAi) WBPaper00045829
- vit-5: (allele) WBPaper00051305; (RNAi) WBPaper00042464
- acdh-1: (RNAi) WBPaper00028482
- ikb-1: (allele) WBPaper00004692
- rpn-2: (RNAi) WBPaper00045401
- inpp-1: (RNAi) WBPaper00045829
- col-92: (RNAi) WBPaper00044013
- decr-1.1: (RNAi) WBPaper00028482
- 21ur-14885: (allele) WBPaper00035315
- abu-15: (RNAi) WBPaper00041163; (RNAi) WBPaper00038304; (RNAi) WBPaper00032003
- nhr-112: (RNAi) WBPaper00028482
- Y58A7A.9: (allele) WBPaper00045829
- C55A6.7: (RNAi) WBPaper00028482
- hsp-16.21 (SHSP domain-containing protein): (RNAi) WBPaper00028419
- C50H2.9: (allele) WBPaper00032885
- tub-2: (allele) WBPaper00031865
- srz-97: (RNAi) WBPaper00028419
- xbp-1: (allele) WBPaper00045520
- nipi-3 (Protein nipi-3): (allele) WBPaper00031666
- pqm-1: (RNAi) WBPaper00028482; (RNAi) WBPaper00032267
- F33D4.6: (RNAi) WBPaper00059728
- his-16: (RNAi) WBPaper00028482
- zip-2: (allele) WBPaper00035891; (allele) WBPaper00045829; (RNAi) WBPaper00035891
- pik-1: (allele) WBPaper00004692
- dod-22 (CUB-like domain-containing protein): (RNAi) WBPaper00041163
- his-26: (RNAi) WBPaper00028482
- tbc-1: (allele) WBPaper00031865
- unc-43: (allele) WBPaper00005370
- abu-8: (RNAi) WBPaper00041163; (RNAi) WBPaper00038304; (RNAi) WBPaper00032003
- ced-1: (allele) WBPaper00032003; (RNAi) WBPaper00041163
- eef-2: (RNAi) WBPaper00045829
- cct-2: (RNAi) WBPaper00045693
- pgp-5: (RNAi) WBPaper00041654
- fmo-2: (RNAi) WBPaper00041163
- ZK1290.18: (allele) WBPaper00035315
- mom-4 (Mitogen-activated protein kinase kinase kinase mom-4): (RNAi) WBPaper00041790
- abu-7: (RNAi) WBPaper00041163; (RNAi) WBPaper00038304; (RNAi) WBPaper00032003
- irg-4: (RNAi) WBPaper00028482; (RNAi) WBPaper00032370
- hsp-16.20: (RNAi) WBPaper00028419
- vab-9: (RNAi) WBPaper00028482
- lin-25: (allele) WBPaper00024311
- swt-7 (Sugar transporter SWEET): (RNAi) WBPaper00028482
- duox-2: (RNAi) WBPaper00035115; (RNAi) WBPaper00040565
- dapk-1: (allele) WBPaper00033131
- hsp-16.11: (RNAi) WBPaper00028419
- vsra-1: (RNAi) WBPaper00026973
- ubq-2: (RNAi) WBPaper00045401
- vit-2: (allele) WBPaper00051305; (RNAi) WBPaper00042464
- trf-1: (allele) WBPaper00004692
- hsp-16.1: (RNAi) WBPaper00028419
- lgg-1: (RNAi) WBPaper00045401
- T19D12.4: (RNAi) WBPaper00028482
- lys-2: (allele) WBPaper00040209; (RNAi) WBPaper00032276; (RNAi) WBPaper00032370; 1 more
- col-54: (RNAi) WBPaper00041163
- skr-3: (RNAi) WBPaper00028482; (RNAi) WBPaper00045401
- umps-1: (allele) WBPaper00055320
- jkk-1: (RNAi) WBPaper00041790
- pax-1: (allele) WBPaper00041163
- R13H8.5: (allele) WBPaper00055320
- endu-2 (EndoU domain-containing protein): (RNAi) WBPaper00028482
- F33D11.t2: (RNAi) WBPaper00041163
- pqn-54: (RNAi) WBPaper00041163; (RNAi) WBPaper00032003
- hlh-30: (allele) WBPaper00045314
- rde-1: (RNAi) WBPaper00026973
- K11D9.5: (RNAi) WBPaper00045829
- mkk-4: (RNAi) WBPaper00041790
- cul-6: (RNAi) WBPaper00045401
- pqn-2: (RNAi) WBPaper00038304; (RNAi) WBPaper00032003
- vit-6: (allele) WBPaper00051305; (RNAi) WBPaper00042464
- sqst-1 (ZZ-type domain-containing protein): (RNAi) WBPaper00045401
- vit-3: (RNAi) WBPaper00042464
- lys-7: (allele) WBPaper00040209; (RNAi) WBPaper00032276; (RNAi) WBPaper00032267; 1 more
- mek-2: (allele) WBPaper00024311
- C47E8.11: (RNAi) WBPaper00028419
- C07A12.19 (ncRNA): (allele) WBPaper00045520
- fshr-1: (allele) WBPaper00032885; (RNAi) WBPaper00032885
- thn-1: (RNAi) WBPaper00028482
- rpt-6: (RNAi) WBPaper00055333
- pmk-1: (allele) WBPaper00031666; (RNAi) WBPaper00005370; (RNAi) WBPaper00024299; 10 more
- skn-1: (allele) WBPaper00049281; (allele) WBPaper00061439; (RNAi) WBPaper00032276; 1 more
- lsm-1: (allele) WBPaper00047010
- smk-1 (Serine/threonine-protein phosphatase 4 regulatory subunit 3-like central domain-containing protein): (RNAi) WBPaper00027157
- clec-41: (RNAi) WBPaper00061236
- nhr-8: (allele) WBPaper00059728; (RNAi) WBPaper00059728
- F41C3.8: (RNAi) WBPaper00028482
- vit-4 (Vitellogenin-4): (allele) WBPaper00051305; (RNAi) WBPaper00042464
- kgb-1 (GLH-binding kinase 1): (allele) WBPaper00045829

Further genes annotated to more specific terms (164):
C41H7.9, pfd-5, ZK809.8, R31.2, drl-1, Y38C1AB.1, F21H7.5, dnj-19, flp-1, lsy-2, Y54E2A.4, phaf-1, bus-4, F20D6.5, clec-65, lin-9, taf-9, ttx-7, clc-1, tmem-107, srz-48, tex-2, cdc-25.1, rde-8, epg-5,
daz-1, F35C11.2, F55D12.1, srx-34, clec-87, col-61, ndx-4, rde-4, top-1, T19D7.7, otub-2, clec-265, col-103, alh-4, Y37B11A.3, Y71H2AM.6, lim-4, Y71H2AM.20, ztf-28, B0281.1, math-20, W01G7.4, thoc-2, bus-12, mys-1,
dcar-1, nurf-1, prx-2, Y37H9A.5, K01G5.10, ugt-19, dnj-12, rnf-113, ekl-1, wht-8, nhl-1, atg-7, edc-4, set-4, R186.8, F57B1.6, ntl-9, gpdh-2, rde-2, spp-23, M02F4.2, Y38C1AB.5, isw-1, col-98, sqt-2,
usp-48, attf-6, bus-2, F55A11.8, R03C1.1, drh-1, col-101, clsp-1, enu-3.6, vha-7, lido-12, mut-7, try-7, scav-1, ced-4, sqv-1, col-159, npr-34, npp-19, ech-3, prcc-1, erp-44.3, ilys-5, gei-1, tax-6,
lys-1, odr-7, clec-60, bus-17, col-80, glrx-5, sre-3, ced-9, nhr-49, plx-2, aqp-1, C50F2.4, unk-1, T14G11.1, anc-1, T22C8.4, R186.3, gcy-8, ivph-3, cab-1, ced-3, fbxb-85, col-51, wsp-1, egl-8,
enu-3.3, nrfl-1, wve-1, hpk-1, cfim-1, T06A10.2, daf-3, cdc-42, math-28, slc-25A42, C39B5.14, tax-2, egl-1, dlg-1, tax-4, enu-3.5, H34I24.1, ZK1236.1, trpa-2, rsd-6, math-19, pfk-1.1, F20D6.8, cutl-21, ajm-1,
col-160, M05D6.3, gly-13, nhr-2, Y48G1C.8, prpf-4, egl-30, oaz-1, D1046.2, cus-2, F39B2.14, K11H3.3, mtk-1, enu-3.2

Phenotype: pathogen susceptibility increased
Animals are more prone to infection compared to control.
Identifier: WBPhenotype:0001013
Parent terms: is a organism pathogen response variant
Child terms with annotated genes: pathogen induced death increased (32); increased susceptibility to viral infection (134); increased susceptibility to fungal infection (5); increased susceptibility to bacterial pathogens (22); increased susceptibility to oomycete infection (3)
